Organism: Mus musculus
Source: MSigDB 2026.2.Mm, BioCarta pathways

Members (15):
- Ccl3 (C-C motif chemokine ligand 3)
- Csf2 (colony stimulating factor 2 (granulocyte-macrophage))
- Csf3 (colony stimulating factor 3 (granulocyte))
- Epo (erythropoietin)
- Flt3 (FMS-like tyrosine kinase 3)
- Igf1 (insulin-like growth factor 1)
- Il11 (interleukin 11)
- Il1a (interleukin 1 alpha)
- Il3 (interleukin 3)
- Il6 (interleukin 6)
- Il9 (interleukin 9)
- Kitl (kit ligand)
- Tgfb1 (transforming growth factor, beta 1)
- Tgfb2 (transforming growth factor, beta 2)
- Tgfb3 (transforming growth factor, beta 3)

Set: BIOCARTA_ERYTH_PATHWAY
Erythrocyte Differentiation Pathway. Stem cells in the bone marrow produce a variety of hematopoietic cell types from common progenitor cells under the influence of cytokines and growth factors. CFU-GEMM cells are a key intermediate in the differentiation of granulocytes, erythrocytes, monocytes and megakaryocytes. Erythropoietin (EPO) is a cytokine produced in the kidneys that, along with other cytokines, induces red blood cell (erythrocyte) differentiation in the bone marrow from CFU-GEMM cells. As the erythrocyte lineage progresses, cells lose their nuclei, and move out of the bone marrow into circulation. The ability of EPO to selectively induce red blood cell differentiation has allowed extensive therapeutic use of the recombinant form of this cytokine to treat anemias.
